D-glucuronate catabolic process
Rattus norvegicus, Gene Ontology annotations

The chemical reactions and pathways resulting in the breakdown of D-glucuronate, the D-enantiomer of glucuronate.

Identifier: GO:0042840
Synonyms: D-glucuronate breakdown; D-glucuronate catabolism; D-glucuronate degradation
Parent terms: is a glucuronate catabolic process
Aspect: biological process
Evidence codes: IEA electronic annotation; IMP mutant phenotype; ISO sequence orthology

Genes annotated directly (4):
- Akr1a1 (aldo-keto reductase family 1 member A1): acts upstream of or within, ISO | involved in, IMP PMID:22820017; IEA; ISO
- Dcxr (dicarbonyl and L-xylulose reductase): acts upstream of or within, ISO | involved in, ISO
- Cryl1 (crystallin, lambda 1): involved in, ISO
- Sord (sorbitol dehydrogenase): involved in, ISO
